Thra (thyroid hormone receptor alpha)
Mus musculus, TransmiR v3, literature

Activated microRNAs (2):
- mmu-mir-133a-1: feedback loop; PMID 25512392
- mmu-mir-1a-2: PMID 25512392
